# TG(24:1(15Z)/18:3(9Z,12Z,15Z)/20:4(5Z,8Z,11Z,14Z))

Organism: Homo sapiens
Source: Harmonizome dataset HMDB Metabolites of Enzymes
Set type: metabolite
Association: protein-metabolite associations by manual literature curation
Measurement: association by literature curation

Genes (34):
- CPT2 (carnitine palmitoyltransferase 2)
- MOGAT2 (monoacylglycerol O-acyltransferase 2)
- DGAT1 (diacylglycerol O-acyltransferase 1)
- CETP (cholesteryl ester transfer protein)
- CPT1A (carnitine palmitoyltransferase 1A)
- CEL (carboxyl ester lipase)
- LIPC (lipase C, hepatic type)
- APOA1 (apolipoprotein A1)
- PNLIPRP1 (pancreatic lipase related protein 1)
- PNPLA3 (patatin like domain 3, 1-acylglycerol-3-phosphate O-acyltransferase)
- P4HB (prolyl 4-hydroxylase subunit beta)
- MOGAT3 (monoacylglycerol O-acyltransferase 3)
- LPL (lipoprotein lipase)
- MOGAT1 (monoacylglycerol O-acyltransferase 1)
- PNLIP (pancreatic lipase)
- CD36 (CD36 molecule (CD36 blood group))
- LIPF (lipase F, gastric type)
- PNPLA4 (patatin like domain 4, phospholipase and triacylglycerol lipase)
- DGAT2 (diacylglycerol O-acyltransferase 2)
- LIPG (lipase G, endothelial type)
- LIPA (lipase A, lysosomal acid type)
- APOC3 (apolipoprotein C3)
- CES1 (carboxylesterase 1)
- MTTP (microsomal triglyceride transfer protein)
- APOE (apolipoprotein E)
- MGLL (monoglyceride lipase)
- PLB1 (phospholipase B1)
- SLC27A1 (solute carrier family 27 member 1)
- APOA5 (apolipoprotein A5)
- LIPE (lipase E, hormone sensitive type)
- APOA4 (apolipoprotein A4)
- PNLIPRP2 (pancreatic lipase related protein 2 (gene/pseudogene))
- CPT1B (carnitine palmitoyltransferase 1B)
- APOB (apolipoprotein B)

Link: http://www.hmdb.ca/metabolites/HMDB52290
